Organism: Danio rerio
Source: FishEnrichr library GO Biological Process GeneRIF Predicted zscore
Set type: genes predicted for the term from their co-expression with genes already linked to it

Genes (112):
- pcna (proliferating cell nuclear antigen)
- slc43a1a (solute carrier family 43 member 1a)
- dkc1 (dyskerin pseudouridine synthase 1)
- ruvbl1 (RuvB-like AAA ATPase 1)
- ryk (receptor like tyrosine kinase)
- ccne1 (cyclin E1)
- asz1 (ankyrin repeat, SAM and basic leucine zipper domain containing 1)
- fbl (fibrillarin rRNA 2'-O-methyltransferase)
- sox19b (SRY-box transcription factor 19b)
- lnx2b (ligand of numb-protein X 2b)
- elavl1a (ELAV like RNA binding protein 1a)
- cnot8 (CCR4-NOT transcription complex, subunit 8)
- ncaph (non-SMC condensin I complex, subunit H)
- tmprss4a (transmembrane serine protease 4a)
- rbpja (recombination signal binding protein for immunoglobulin kappa J region a)
- prmt6 (protein arginine methyltransferase 6)
- ttk (ttk protein kinase)
- cep72 (centrosomal protein 72)
- ccnd1 (cyclin D1)
- nusap1 (nucleolar and spindle associated protein 1)
- chd7 (chromodomain helicase DNA binding protein 7)
- ncapd2 (non-SMC condensin I complex, subunit D2)
- selenoh (selenoprotein H)
- cdk1 (cyclin dependent kinase 1)
- elavl2 (ELAV like RNA binding protein 2)
- ctnna1 (catenin alpha 1)
- ahctf1 (AT-hook containing transcription factor 1)
- anln (anillin, actin binding protein)
- plk1 (polo-like kinase 1 (Drosophila))
- cdc25b (cell division cycle 25B)
- ctcf (CCCTC-binding factor (zinc finger protein))
- sae1 (SUMO1 activating enzyme subunit 1)
- rarab (retinoic acid receptor, alpha b)
- ajuba (ajuba LIM protein)
- micall2a (mical-like 2a)
- avd (avidin)
- llgl1 (LLGL scribble cell polarity complex component 1)
- cenpw (centromere protein W)
- prim1 (DNA primase subunit 1)
- nucleolin (nucleolin multifunctional protein)
- ruvbl2 (RuvB-like AAA ATPase 2)
- ccnb2 (cyclin B2)
- plrg1 (pleiotropic regulator 1)
- hells (helicase, lymphoid specific)
- pou5f3 (POU domain, class 5, transcription factor 3)
- smad5 (SMAD family member 5)
- bmb (brambleberry)
- rac1a (Rac family small GTPase 1a)
- racgap1 (Rac GTPase activating protein 1)
- slc25a25a (solute carrier family 25 member 25a)
- sall4 (spalt-like transcription factor 4)
- aspm (assembly factor for spindle microtubules)
- smarca4a (SWI/SNF related BAF chromatin remodeling complex subunit ATPase 4a)
- smyd5 (SMYD family member 5)
- id1 (inhibitor of DNA binding 1, HLH protein)
- ddx27 (DEAD-box helicase 27)
- ssrp1a (structure specific recognition protein 1a)
- cdh1 (cadherin 1, type 1, E-cadherin (epithelial))
- fgfr1a (fibroblast growth factor receptor 1a)
- pip5k1aa (phosphatidylinositol-4-phosphate 5-kinase, type I, alpha, a)
- piwil2 (piwi-like RNA-mediated gene silencing 2)
- bmp15 (bone morphogenetic protein 15)
- mylipa (myosin regulatory light chain interacting protein a)
- snai1a (snail family zinc finger 1a)
- jmjd6 (jumonji domain containing 6, arginine demethylase and lysine hydroxylase)
- gdf3 (growth differentiation factor 3)
- cdk2 (cyclin dependent kinase 2)
- sox19a (SRY-box transcription factor 19a)
- smo (smoothened, frizzled class receptor)
- cyp11a1.1 (cytochrome P450 family 11 subfamily A member 1, tandem duplicate 1)
- pak4 (p21 protein (Cdc42/Rac)-activated kinase 4)
- buc (bucky ball)
- vangl2 (VANGL planar cell polarity protein 2)
- prpf8 (pre-mRNA processing factor 8)
- brca2 (BRCA2 DNA repair associated)
- ezh2 (enhancer of zeste 2 polycomb repressive complex 2 subunit)
- tnpo2a (transportin 2a)
- micall2b (mical-like 2b)
- esco2 (establishment of sister chromatid cohesion N-acetyltransferase 2)
- dnmt1 (DNA methyltransferase 1)
- ddx39ab (DExD-box helicase 39Ab)
- tor1 (torsin family 1)
- epcam (epithelial cell adhesion molecule)
- pard6gb (par-6 family cell polarity regulator gamma b)
- irag2 (inositol 1,4,5-triphosphate receptor associated 2)
- uhrf1 (ubiquitin-like with PHD and ring finger domains 1)
- ror2 (receptor tyrosine kinase-like orphan receptor 2)
- hcfc1a (host cell factor C1a)
- top2a (DNA topoisomerase II alpha)
- mid1ip1l (MID1 interacting protein 1, like)
- mkks (MKKS centrosomal shuttling protein)
- slc2a10 (solute carrier family 2 member 10)
- unga (uracil DNA glycosylase a)
- gspt1l (G1 to S phase transition 1, like)
- hdac1 (histone deacetylase 1)
- snu13b (SNU13 homolog, small nuclear ribonucleoprotein b (U4/U6.U5))
- axin1 (axin 1)
- cdt1 (chromatin licensing and DNA replication factor 1)
- utp25 (UTP25 small subunit processor component)
- aurka (aurora kinase A)
- lmo7b (LIM domain 7b)
- aurkb (aurora kinase B)
- dtl (denticleless E3 ubiquitin protein ligase adapter)
- kif11 (kinesin family member 11)
- caprin2 (caprin family member 2)
- dvl2 (dishevelled segment polarity protein 2)
- ccnb1 (cyclin B1)
- cad (carbamoyl-phosphate synthetase 2, aspartate transcarbamylase, and dihydroorotase)
- hmmr (hyaluronan mediated motility receptor)
- wee1 (WEE1 G2 checkpoint kinase)
- ctsba (cathepsin Ba)
- sox11b (SRY-box transcription factor 11b)

Gene set: meiotic spindle organization (GO:0000212)
